Gene set: L-phenylalanine metabolic process (GO:0006558)
Species: Caenorhabditis elegans
Database: WormEnrichr library Coexpression Predicted GO Biological Process 2018
Set type: genes predicted for the term from their co-expression with genes already linked to it

Genes (124):
- ttm-5 (Putative sphingolipid delta(4)-desaturase/C4-monooxygenase)
- F41E7.2 (Cation/H+ exchanger transmembrane domain-containing protein)
- pat-10 (EF-hand domain-containing protein)
- T09F5.1 (Hexosyltransferase)
- hpd-1 (4-hydroxyphenylpyruvate dioxygenase)
- sfrp-1 (NTR domain-containing protein;Secreted frizzled-related protein 1;Secreted frizzled-related protein 5-like)
- crn-7 (Cell-death-related nuclease 7)
- bus-17 (Hexosyltransferase)
- F48F7.3 (Hexosyltransferase)
- B0205.4 (L-Fucosyltransferase)
- cth-2 (Putative cystathionine gamma-lyase 2)
- sgn-1 (Sarcoglycan complex subunit protein)
- C55A6.7 (DeHydrogenases, Short chain)
- nhr-8 (Nuclear hormone receptor family member nhr-8)
- gst-10 (Glutathione S-transferase P 10;glutathione transferase)
- mls-1 (T-box transcription factor mls-1)
- tmem-231 (Transmembrane protein 231)
- gpa-17 (G Protein, Alpha subunit)
- unc-3 (Transcription factor unc-3)
- hacl-1 (2-hydroxyacyl-CoA lyase)
- D1005.2 (UTP--glucose-1-phosphate uridylyltransferase)
- ftn-2 (Ferritin)
- cln-3.3 (Battenin)
- mab-21 (Protein male abnormal 21)
- ceh-31 (Homeobox protein ceh-31)
- cdf-2 (Cation efflux protein cytoplasmic domain-containing protein)
- nekl-2 (Serine/threonine-protein kinase nekl-2)
- cav-2 (Caveolin-2)
- kmo-1 (Kynurenine 3-monooxygenase)
- W02B12.1 (Lipase_GDSL domain-containing protein)
- gsnl-1 (Gelsolin-like protein 1)
- dpyd-1 (Dihydropyrimidine dehydrogenase)
- slc-25A29 (Mitochondrial carnitine/acylcarnitine carrier protein CACL)
- prx-13 (Peroxisomal membrane protein PEX13)
- grd-3 (Ground-like domain-containing protein)
- hrg-1 (Heme transporter hrg-1)
- cln-3.1 (Battenin)
- jun-1 (BZIP domain-containing protein;Transcription factor jun-1)
- asg-2 (putative ATP synthase subunit g 2, mitochondrial)
- asb-2 (ATP synthase F(0) complex subunit B2, mitochondrial)
- egl-38 (Paired box protein 5 homolog)
- nipi-4 (Protein nipi-4)
- bro-1 (Core-binding factor subunit beta homolog bro-1)
- C26C6.9 (GOLD domain-containing protein)
- gpx-5 (Glutathione peroxidase)
- slc-36.2 (Amino acid transporter transmembrane domain-containing protein)
- let-4 (Leucine-rich repeat-containing protein let-4)
- nhr-69 (Nuclear hormone receptor family member nhr-69)
- fut-8 (Alpha-(1,6)-fucosyltransferase)
- dhcr-24 (Delta(24)-sterol reductase;Delta(24)-sterol reductase homolog dhcr-24)
- tap-1 (TGF-beta-activated kinase 1 and MAP3K7-binding protein 1)
- haly-1 (Histidine ammonia-lyase)
- gcp-2.1 (Glutamate carboxypeptidase 2 homolog)
- kynu-1 (Kynureninase)
- ZC190.4 (SAM domain-containing protein)
- bas-1 (Aromatic-L-amino-acid decarboxylase)
- nhx-1 (Sodium/hydrogen exchanger)
- bus-18 (Lysophosphatidylinositol acyltransferase 10)
- sgk-1 (Serine/threonine-protein kinase sgk-1)
- got-1.2 (Aspartate aminotransferase, cytoplasmic)
- erd-2.1 (ER lumen protein-retaining receptor erd-2.1)
- ctl-2 (Peroxisomal catalase 1)
- cka-2 (Choline kinase A2)
- maoc-1 (MaoC-like domain-containing protein)
- mps-2 (MiRP K channel accessory Subunit)
- hlh-13 (Helix-loop-helix protein 13)
- gta-1 (putative 4-aminobutyrate aminotransferase, mitochondrial)
- zipt-16 (Zrt (ZRT), Irt- (IRT-) like Protein Transporter)
- cal-5 (EF-hand domain-containing protein)
- srp-6 (Serpin domain-containing protein)
- dhs-21 (L-xylulose reductase)
- lfe-2 (Inositol-trisphosphate 3-kinase homolog)
- atf-4 (Transcription factor atf-4 homolog)
- lin-18 (Inactive tyrosine-protein kinase RYK)
- vps-25 (Vacuolar protein-sorting-associated protein 25)
- R06C1.4 (RRM domain-containing protein)
- slc-9B.2 (Cation/H+ exchanger transmembrane domain-containing protein)
- unc-98 (Zinc finger protein unc-98)
- dhs-28 (Ketoreductase domain-containing protein)
- F56F10.1 (Putative serine protease F56F10.1)
- twf-2 (Twinfilin)
- tmem-135 (Transmembrane protein 135 homolog)
- rhr-1 (Ammonium transporter AmtB-like domain-containing protein)
- sup-9 (Two pore potassium channel protein sup-9)
- zipt-13 (Zrt (ZRT), Irt- (IRT-) like Protein Transporter)
- C05C8.7 (mannose-6-phosphate isomerase)
- daf-22 (Non-specific lipid-transfer protein-like 2)
- gpd-2 (Glyceraldehyde-3-phosphate dehydrogenase 2)
- gas-1 (putative NADH dehydrogenase)
- qdpr-1 (Dihydropteridine reductase)
- pfut-1 (GDP-fucose protein O-fucosyltransferase 1)
- aqp-4 (Aquaporin)
- hgo-1 (Homogentisate 1,2-dioxygenase)
- B0310.1 (uncharacterized protein)
- R09F10.1 (Papain family cysteine protease)
- F57B9.1 (Putative pyridoxamine 5'-phosphate oxidase)
- F25E2.3 (Acyl-CoA thioesterase II)
- F26E4.3 (putative peptidase C1-like protein F26E4.3)
- unc-42 (Homeobox protein unc-42)
- soc-2 (Leucine-rich repeat protein soc-2)
- R07E3.1 (Papain family cysteine protease;Pept_C1 domain-containing protein)
- sulp-8 (STAS domain-containing protein)
- C26B9.5 (Serine protease K12H4.7)
- egl-44 (TEA domain-containing protein;Transcription enhancer factor-like protein egl-44)
- F09E5.3 (Putative deoxyribose-phosphate aldolase)
- gst-42 (putative maleylacetoacetate isomerase)
- his-41 (putative histone H2B 3)
- ets-9 (ETS domain-containing protein)
- mdl-1 (Mad-like protein 1)
- tdo-2 (Tryptophan 2,3-dioxygenase)
- pcp-1 (Putative serine protease pcp-1)
- Y105C5A.24 (Protein kinase domain-containing protein)
- gpa-12 (Guanine nucleotide-binding protein alpha-12 subunit)
- vha-20 (Renin receptor-like C-terminal transmembrane spanning segment domain-containing protein)
- unc-115 (Actin-binding lim zn-finger protein limatin involved in axon guidance)
- haf-4 (ABC-type antigen peptide transporter)
- cbl-1 (cystathionine gamma-lyase;plant cystathionine gamma-synthase)
- nhx-3 (putative Na(+)/H(+) antiporter nhx-3)
- K07E3.4 (formate--tetrahydrofolate ligase)
- pah-1 (Phenylalanine-4-hydroxylase)
- pmk-3 (Mitogen-activated protein kinase pmk-3;mitogen-activated protein kinase)
- ctsa-2 (Carboxypeptidase)
- pgph-3 (Phosphoglycolate phosphatase)
- nekl-3 (Serine/threonine-protein kinase nekl-3)
